GO term: alpha2-adrenergic receptor activity
Species: Canis lupus familiaris
Database: Gene Ontology annotations
Description: Combining with epinephrine or norepinephrine to initiate a change in cell activity via activation of a G protein, with pharmacological characteristics of alpha2-adrenergic receptors; the activity involves transmitting the signal to the Gi alpha subunit of a heterotrimeric G protein.
Identifier: GO:0004938
Synonyms: alpha2 adrenoceptor
Parent terms: is a alpha-adrenergic receptor activity
Aspect: molecular function
Evidence codes: IBA biological aspect of ancestor; IEA electronic annotation

Genes annotated directly (3):
- ADRA2A (adrenoceptor alpha 2A): enables, IEA; IBA
- ADRA2B (adrenoceptor alpha 2B): enables, IEA; IBA
- ADRA2C (adrenoceptor alpha 2C): enables, IEA; IBA
